gap junction channel activity involved in AV node cell-bundle of His cell electrical coupling
Rattus norvegicus, Gene Ontology annotations

A wide pore channel activity that enables a direct cytoplasmic connection from an AV node cell to a bundle of His cell. The gap junction passes electrical signals between the cells contributing to cardiac conduction.

Identifier: GO:0086077
Synonyms: gap junction channel activity involved in atrioventricular node cell-bundle of His cell electrical coupling
Parent terms: is a gap junction channel activity involved in cardiac conduction electrical coupling
Aspect: molecular function
Evidence codes: IBA biological aspect of ancestor; IEA electronic annotation; ISO sequence orthology

Genes annotated directly (3):
- Gja5 (gap junction protein, alpha 5): enables, IEA; ISO
- Gjc1 (gap junction protein, gamma 1): enables, ISO
- Gjd3 (gap junction protein, delta 3): enables, IBA; ISO
